GO term: chemical synaptic transmission
Species: Sus scrofa
Database: Gene Ontology annotations
Description: The vesicular release of classical neurotransmitter molecules from a presynapse, across a chemical synapse, the subsequent activation of neurotransmitter receptors at the postsynapse of a target cell (neuron, muscle, or secretory cell) and the effects of this activation on the postsynaptic membrane potential and ionic composition of the postsynaptic cytosol. This process encompasses both spontaneous and evoked release of neurotransmitter and all parts of synaptic vesicle exocytosis. Evoked transmission starts with the arrival of an action potential at the presynapse.
Identifier: GO:0007268
Parent terms: is a anterograde trans-synaptic signaling
Child terms with annotated genes: synaptic transmission, dopaminergic (11); neurotransmitter secretion (45); neuron-neuron synaptic transmission (2); synaptic transmission, cholinergic (17); neuromuscular synaptic transmission (13); synaptic transmission, glutamatergic (24); synaptic transmission, GABAergic (18); synaptic transmission, glycinergic (1); spontaneous synaptic transmission (1); excitatory chemical synaptic transmission (1); inhibitory chemical synaptic transmission (1); chemical synaptic transmission, postsynaptic (40)
Aspect: biological process
Evidence codes: IBA biological aspect of ancestor; IEA electronic annotation

Genes annotated directly (3):
- ELFN1 (extracellular leucine rich repeat and fibronectin type III domain containing 1): involved in, IBA; IEA
- ELFN2 (extracellular leucine rich repeat and fibronectin type III domain containing 2): involved in, IBA; IEA
- SPG11 (SPG11 vesicle trafficking associated, spatacsin): involved in, IBA; IEA

Genes annotated directly: involved in, IEA (22):
- HTR4 (5-hydroxytryptamine receptor 4)
- CEP89 (centrosomal protein 89)
- DOC2A (double C2 domain alpha)
- PNOC (prepronociceptin)
- UNC13B (unc-13 homolog B)
- DOC2B (double C2 domain beta)
- NPR2 (natriuretic peptide receptor 2)
- DLG3 (discs large MAGUK scaffold protein 3)
- SV2C (synaptic vesicle glycoprotein 2C)
- UNC13C (unc-13 homolog C)
- SV2B (synaptic vesicle glycoprotein 2B)
- UNC13A (unc-13 homolog A)
- GRIN2B (glutamate ionotropic receptor NMDA type subunit 2B)
- CHRNB1 (cholinergic receptor nicotinic beta 1 subunit)
- GRIN2A (glutamate ionotropic receptor NMDA type subunit 2A)
- PRKCG (protein kinase C gamma)
- GABRB2 (gamma-aminobutyric acid type A receptor subunit beta2)
- PMCH (pro-melanin concentrating hormone)
- DLG4 (discs large MAGUK scaffold protein 4)
- GABRB3 (gamma-aminobutyric acid type A receptor subunit beta3)
- DLG2 (discs large MAGUK scaffold protein 2)
- SV2A (synaptic vesicle glycoprotein 2A)

Genes annotated directly: involved in, IBA (28):
- AGRN (agrin)
- APBA1 (amyloid beta precursor protein binding family A member 1)
- APBA2 (amyloid beta precursor protein binding family A member 2)
- APBA3 (amyloid beta precursor protein binding family A member 3)
- CACNA1E (calcium voltage-gated channel subunit alpha1 E)
- CHRM1 (cholinergic receptor muscarinic 1)
- CHRM2 (cholinergic receptor muscarinic 2)
- CHRM3 (cholinergic receptor muscarinic 3)
- CHRM4 (cholinergic receptor muscarinic 4)
- CHRM5 (cholinergic receptor muscarinic 5)
- DRD1 (dopamine receptor D1)
- DRD4 (dopamine receptor D4)
- HRH2 (histamine receptor H2)
- HRH3 (histamine receptor H3)
- HTR1E (5-hydroxytryptamine receptor 1E)
- HTR1F (5-hydroxytryptamine receptor 1F)
- HTR2A (5-hydroxytryptamine receptor 2A)
- HTR2B (5-hydroxytryptamine receptor 2B)
- HTR2C (5-hydroxytryptamine receptor 2C)
- HTR6 (5-hydroxytryptamine receptor 6)
- LOC100154782
- NLGN3 (neuroligin 3)
- NPY5R (neuropeptide Y receptor Y5)
- SLC18A3 (solute carrier family 18 member A3)
- SNCG (synuclein gamma)
- SYT10 (synaptotagmin 10)
- SYT3 (synaptotagmin 3)
- SYT9 (synaptotagmin 9)

Genes annotated directly: involved in, IEA; IBA (4):
HTR1D, HTR1B, HTR7, DLG1

Further genes annotated to more specific terms (123):
P2RX7, GRIK5, RPH3A, GABRQ, CHRNB2, HAPLN4, DRD5, CPLX3, SLC17A8, P2RX6, TH, STX11, FCHSD1, GABRR2, CHRNA3, PRRT2, P2RX3, LIN7A, CNIH3, CHRNA9, OTOF, SNCA, LIN7C, NPFF, GRIA4,
SYN3, LRRK2, GLRA2, PDZD11, CHRNA1, GLRA3, SLC17A7, NR3C1, GRID1, CHRNA10, CHRND, RAB3A, STXBP3, BEST1, GABRA1, VPS54, GRIN2C, SLC6A2, P2RX1, NAPB, GABRR3, GABRG1, CRHBP, SYN1, RIMS3,
ANXA9, P2RX4, GABRG3, DRD2, GRIA3, SYT4, SYT5, BEGAIN, CADPS, CHRNA6, SLC6A5, SYN2, STX2, SNAP29, LIN7B, CPLX4, SLC17A6, SYT2, RIMS1, P2RX5, SNAP25, CRH, RIC3, CHRNG, GRIA1,
DRD3, CHRNA4, PVALB, GLRA1, CHAT, STXBP1, SNAP23, GRID2, NOTCH1, INSYN1, GRIN3B, OPRL1, CHRNB3, GABRA3, GABRB1, EFR3A, DOC2G, SYT13, GRIN3A, GABRA4, CHRNA7, STXBP2, GABRR1, SNAPIN, CHRNA2,
CHRNA5, CADPS2, GRIK2, P2RX2, SYT1, ADORA2A, NPAS4, FCHSD2, CBLN2, GLRB, GABRE, NAPA, SYT8, CPLX2, GRIN2D, GABRA6, CPLX1, MPP2, LOC100525376, GABRA5, LOC100512810, GABRP, GRIK3
